GO term: tRNA-specific adenosine-37 deaminase activity
Species: Saccharomyces cerevisiae S288C
Database: Gene Ontology annotations
Description: Catalysis of the reaction: adenosine-37 + H2O = inosine-37 + NH4+, in a tRNA-Ala molecule.
Identifier: GO:0043829
Synonyms: tRNA(Ala)-A37 deaminase activity; tRNA-specific adenosine deaminase 1
Parent terms: is a tRNA-specific adenosine deaminase activity
Aspect: molecular function
Evidence codes: IBA biological aspect of ancestor; IDA direct assay; IEA electronic annotation

Genes annotated directly (1):
- TAD1 (tRNA-specific adenosine deaminase): enables, IDA PMID:9707437; IEA; IBA
